Organism: Caenorhabditis briggsae
Source: WormBase development annotations

Genes expressed at this stage (2):
- Cbr-ges-1 (Protein CBR-GES-1): WBPaper00004994
- Cbr-hda-1 (Protein CBR-HDA-1): WBPaper00043890

Life stage: enclosing embryo Ce
290-350min after first cleavage at 20 Centigrade. Proliferate from 421 cells to 560 cells. The stage when embryo just finished gastulation and is enclosing.
Identifier: WBls:0000013
Parent terms: is a occurrent; is a C. elegans life stage occurring during enclosing embryo; part of late cleavage stage embryo Ce
